# Cholestatic liver disease

Organism: Homo sapiens
Source: Enrichr library DisGeNET
Set type: genes associated with a disease
Resource: https://www.disgenet.org

Genes (32):
- CXADR (CXADR cell adhesion molecule)
- SHPK (sedoheptulokinase)
- NOTCH2 (notch receptor 2)
- VIPAS39 (VPS33B interacting protein, apical-basolateral polarity regulator, spe-39 homolog)
- NR1I3 (nuclear receptor subfamily 1 group I member 3)
- F2R (coagulation factor II thrombin receptor)
- ABCB11 (ATP binding cassette subfamily B member 11)
- HSD3B7 (hydroxy-delta-5-steroid dehydrogenase, 3 beta- and steroid delta-isomerase 7)
- SLCO1B1 (solute carrier organic anion transporter family member 1B1)
- LOC102724197 (inactive glutathione hydrolase 2)
- ATP8B1 (ATPase phospholipid transporting 8B1)
- TNFRSF10B (TNF receptor superfamily member 10b)
- ATP8B3 (ATPase phospholipid transporting 8B3)
- ABCB4 (ATP binding cassette subfamily B member 4)
- FECH (ferrochelatase)
- NEUROG3 (neurogenin 3)
- CYP2E1 (cytochrome P450 family 2 subfamily E member 1)
- NR1I2 (nuclear receptor subfamily 1 group I member 2)
- F3 (coagulation factor III, tissue factor)
- VPS33B (VPS33B late endosome and lysosome associated)
- ARR3 (arrestin 3)
- NR1H4 (nuclear receptor subfamily 1 group H member 4)
- DHCR7 (7-dehydrocholesterol reductase)
- PRKAR1A (protein kinase cAMP-dependent type I regulatory subunit alpha)
- LCAT (lecithin-cholesterol acyltransferase)
- CASR (calcium sensing receptor)
- TJP2 (tight junction protein 2)
- SPG7 (SPG7 matrix AAA peptidase subunit, paraplegin)
- TRIM13 (tripartite motif containing 13)
- VMA22 (vacuolar ATPase assembly factor VMA22)
- GGTLC1 (gamma-glutamyltransferase light chain 1)
- CXADRP1 (CXADR pseudogene 1)
